Organism: Homo sapiens
Source: DisGeNET, all sources
Class: Disease or Syndrome

Score 0.3 or more (3):
ERCC6 ERCC8 SPRTN

Score 0.1 to 0.3 (23):
ATR, KRAS, PTPN11, RAF1, RIT1, SOS1, LZTR1, CPAP, CEP63, ERCC1, ERCC4, CSH1, CSH2, ERCC2, ERCC3, ERCC5, GTF2H1, GTF2H2, GTF2H3, HSPA9, LMNA, NR1H2, GTF2H5

Score below 0.1, mostly text-mined (59):
- GTF2H4 (general transcription factor IIH subunit 4)
- WRN (WRN RecQ like helicase)
- TP53 (tumor protein p53)
- XPC (XPC complex subunit, DNA damage recognition and repair factor)
- BANF1 (barrier to autointegration nuclear assembly factor 1)
- ZMPSTE24 (zinc metallopeptidase STE24)
- CAT (catalase)
- GLB1 (galactosidase beta 1)
- SMARCA1 (SNF2 related chromatin remodeling ATPase 1)
- XPA (XPA, DNA damage recognition and repair factor)
- UVSSA (UV stimulated scaffold protein A)
- HFM1 (helicase for meiosis 1)
- ADA (adenosine deaminase)
- PARP1 (poly(ADP-ribose) polymerase 1)
- AFP (alpha fetoprotein)
- ALPL (alkaline phosphatase, biomineralization associated)
- AMPD1 (adenosine monophosphate deaminase 1)
- APEX1 (apurinic/apyrimidinic endodeoxyribonuclease 1)
- ATF3 (activating transcription factor 3)
- BDNF (brain derived neurotrophic factor)
- BLM (BLM RecQ like helicase)
- BRCA2 (BRCA2 DNA repair associated)
- CHEK1 (checkpoint kinase 1)
- DCN (decorin)
- DHFR (dihydrofolate reductase)
- EYA1 (EYA transcriptional coactivator and phosphatase 1)
- FEN1 (flap structure-specific endonuclease 1)
- GYPA (glycophorin A (MNS blood group))
- GYPB (glycophorin B (MNS blood group))
- GYPE (glycophorin E (MNS blood group))
- IFNB1 (interferon beta 1)
- MDM2 (MDM2 proto-oncogene)
- MT2A (metallothionein 2A)
- NEFM (neurofilament medium chain)
- OGG1 (8-oxoguanine DNA glycosylase)
- ABCB1 (ATP binding cassette subfamily B member 1)
- POLD1 (DNA polymerase delta 1, catalytic subunit)
- MAPK8 (mitogen-activated protein kinase 8)
- PTH (parathyroid hormone)
- PYCR1 (pyrroline-5-carboxylate reductase 1)
- RAD51 (RAD51 recombinase)
- RAD52 (RAD52 DNA repair protein)
- SMARCA2 (SWI/SNF related BAF chromatin remodeling complex subunit ATPase 2)
- SMARCA4 (SWI/SNF related BAF chromatin remodeling complex subunit ATPase 4)
- TRBV20OR9-2 (T cell receptor beta variable 20/OR9-2 (non-functional))
- USP7 (ubiquitin specific peptidase 7)
- KL (klotho)
- HDAC9 (histone deacetylase 9)
- BTN2A2 (butyrophilin subfamily 2 member A2)
- POLR3A (RNA polymerase III subunit A)
- B4GALT7 (beta-1,4-galactosyltransferase 7)
- TBC1D9 (TBC1 domain family member 9)
- SIRT1 (sirtuin 1)
- CDCA8 (cell division cycle associated 8)
- XAB2 (XPA binding protein 2)
- ROBO3 (roundabout guidance receptor 3)
- HTRA3 (HtrA serine peptidase 3)
- SYT9 (synaptotagmin 9)
- ENDOV (endonuclease V)

Disease: Cockayne Syndrome
UMLS: C0009207
